Curated Gene Ontology annotations of one organism
Evidence codes: IPI physical interaction; ISS sequence or structural similarity

identical protein binding (molecular function, GO:0042802)
- ORF2 (Pro-secreted protein ORF2): enables, IPI with UniProtKB:P33426 PMID:21642534

extracellular region (cellular component, GO:0005576)
- ORF2: located in, ISS

host cell Golgi apparatus (cellular component, GO:0044177)
- ORF2: located in, ISS

host cell cytoplasm (cellular component, GO:0030430)
- ORF2: located in, ISS
- ORF1 (Non-structural polyprotein pORF1): located in, ISS

host cell endoplasmic reticulum (cellular component, GO:0044165)
- ORF2: located in, ISS

host cell endoplasmic reticulum membrane (cellular component, GO:0044167)
- ORF3 (Protein ORF3): located in, ISS

host cell nucleus (cellular component, GO:0042025)
- ORF2: located in, ISS

host cell plasma membrane (cellular component, GO:0020002)
- ORF3: located in, ISS

host cell surface (cellular component, GO:0044228)
- ORF2: located in, ISS

Organism: Hepatitis E virus (strain Pakistan)
